# cellular response to reactive oxygen species (GO:0034614)

Organism: Homo sapiens
Source: miEAA, GO Annotations mature

microRNAs (1):
hsa-let-7b-5p
